pseudohypoaldosteronism
Homo sapiens, Alliance of Genome Resources disease annotations

A heterogeneous group of disorders characterized by renal electrolyte transport dysfunctions. Congenital forms are rare autosomal disorders characterized by neonatal hypertension, HYPERKALEMIA, increased RENIN activity and ALDOSTERONE concentration. The Type I features HYPERKALEMIA with sodium wasting; Type II, HYPERKALEMIA without sodium wasting. Pseudohypoaldosteronism can be the result of a defective renal electrolyte transport protein or acquired after KIDNEY TRANSPLANTATION.

Identifier: DOID:4479
Synonyms: familial hyperpotassemia and hypertension; Familial Hypertensive Hyperkalemia; Familial Hypertensive Hyperkalemias; Pseudohypoaldosteronisms
Parent terms: is a renal tubular transport disease
Child terms with annotated genes: autosomal recessive pseudohypoaldosteronism type 1 (2); autosomal dominant pseudohypoaldosteronism type 1 (1)
Evidence codes: IAGP association of genotype and phenotype; IEA electronic annotation

Associated genes (11):
- CUL3 (cullin 3): implicated, IAGP | implicated via orthology, IEA based on Cul3 (Mmu)
- KLHL3 (kelch like family member 3): implicated, IAGP | implicated via orthology, IEA based on Klhl3 (Mmu)
- NR3C2 (nuclear receptor subfamily 3 group C member 2): implicated, IAGP PMID:16972228
- SCNN1A (sodium channel epithelial 1 subunit alpha): implicated, IAGP PMID:8589714; IAGP
- SCNN1B (sodium channel epithelial 1 subunit beta): implicated, IAGP PMID:8589714; IAGP
- SCNN1G (sodium channel epithelial 1 subunit gamma): implicated, IAGP PMID:8640238; IAGP
- STK39 (serine/threonine kinase 39): implicated via orthology, IEA based on Stk39 (Mmu)
- WNK1 (WNK lysine deficient protein kinase 1): implicated, IAGP PMID:11498583; IAGP | implicated via orthology, IEA based on Wnk (Dme), wnk-1 (Cel)
- WNK2 (WNK lysine deficient protein kinase 2): implicated via orthology, IEA based on wnk-1 (Cel)
- WNK3 (WNK lysine deficient protein kinase 3): implicated via orthology, IEA based on wnk-1 (Cel)
- WNK4 (WNK lysine deficient protein kinase 4): implicated, IAGP PMID:11498583; IAGP | implicated via orthology, IEA based on Wnk (Dme), Wnk4 (Mmu), wnk-1 (Cel)
